Organism: Homo sapiens
Source: ChEA3 tissue library, colon
Content: genes co-expressed with the factor in samples of this tissue

Co-expressed genes (300):
ZSCAN32, SOCS5, ZRANB1, THAP9, ZNF398, SMARCA5, NUTM2E, ZNF670, ZNF77, RBAK, ZNF597, OBI1, TRIM23, CCDC126, ZNF263, EID2, MAK16, RAET1K, PMS2P3, ZNF236, RLF, RRN3, MED6, AC073052.1, WDCP,
CCSAP, TGS1, TXNRD3, MAP2K4, ZNF184, POLR2B, RANBP6, INTS2, ARL13B, TNPO1, TMX2P1, ULBP3, HSF2, ZNF286A, ZSCAN21, CBX8, SMG8, RP11-321N4.5, TRMT10C, ZNF484, ALKBH8, RP11-797H7.1, CLTCL1, CAMSAP1, TXNDC16,
ALKBH1, ATL2, NUP54, BMS1, BICD2, BRPF1, ZNF473, PMS2P5, TRIM37, SIRT1, LSG1, ADNP2, PALB2, KANSL2, ESF1, C4orf46, ISL2, RP4-657E11.10, SPDYA, PMS2CL, H3C1, ZKSCAN4, GNPDA2, CCT2, DDN,
PIP5K1A, CCNT1, RSL1D1, NUP133, RBM44, EIF2S1, RP11-463D19.2, ALG10, SLC39A6, POLR1E, RGPD8, NKRF, CASTOR2, PEX12, TAF3, NPR2, RPF2, ATP6V1E2, ERCC6L, RPL13, PHF13, FBXL13, SMU1, PPAT, NKIRAS1,
EXOC8, HOMER1, SDE2, ZNF177, KLHL15, ZNF699, ZBTB6, ZNF174, KATNA1, SUPV3L1, TAF4B, CDCA2, MFAP3L, SVIL2P, SMC3, NOCT, CALCB, FOXD1, C22orf23, POLR1F, FANCB, PRPF39, NOC3L, THUMPD3, DUSP8P5,
FANCM, ZNF416, HAUS6, CDC25A, SNRNP48, AMD1, SLC25A52, SOCS7, DBIL5P, EIF4A1, PRPF4, ZBTB11, ACTR8, DDX21, SNIP1, RCL1, PHB1P15, RBM15, CLP1, ILF2, ZNF280C, ZMYM1, ZBTB46, DHX9, HASPIN,
TAF5, MNAT1, KDM1A, RPS10-NUDT3, MATCAP2, FEM1B, AIRIM, SHLD2P3, RPS6KB1, DENR, PAIP1P1, GRPEL2, ZNF35, BEND3, ELOA, RP11-392A14.9, SBNO1, PLD6, TCEA1P4, ABCF2, PSPC1, RPL32P29, NIFK, RP11-477G18.2, WDR75,
VRK1, SHC3, MASTL, DNA2, HSPA4, GAPVD1, H2AC25, MTF2, CCDC138, FLG, RPSAP16, TRAPPC8, ETF1, FAM220A, POLR1B, DIS3, RPL22L1, FGF8, YRDC, ZBTB35, ZC3H15, TTF1, TEX10, CHD8, FBXO45,
DLGAP5, ATP6V1C1, EPOP, FASTKD5, ATG16L1, ZC3HC1, TMEM81, WDR89, NUP58, RP11-530N7.2, NAA15, RPUSD2, ZFP1, PSMD6, EXO1, PRDX1, WDR47, AASDH, PSMD12, TBCE, GAS2L3, HBS1L, RIOK1, SAMD8, WDR43,
PCDHAC2, ZNF324, DNAJC6, WDHD1, PLK4, INTS13, CBARP, NCAPG2, GATC, MRPS31P4, DUXAP8, FBXO33, METAP2, RBM27, VPS18, HAT1, PGAM5, ADO, PMS2, CDC14B, RP11-724O16.1, ICE1, ADPRHL1, NUP98, ACTR6,
RP11-680G24.4, NOP14, YWHAG, MTCO1P55, PINX1, GTPBP4, CCDC121, PDGFRL, RP11-65E22.2, PALS2, KBTBD7, ZNF410, DNAJC8, PCGF6, GCC1, OSGIN2, CFAP20, RCC2P4, ZNF367, ORC1, RP11-47G11.2, BZW1P2, RPL4, CTD-2265D6.2, POLH,
BEND3P3, NBEAP3, DONSON, ZNF317, ZSCAN12P1, ODF2, DIAPH3, NCAPG, MRPS21P1, PCGF7P, PITHD1, HNRNPA1P4, LA16C-60H5.7, UBE2MP1, RP11-710M11.1, RP11-126O22.10, SLC2A3P2, ARK2N, ST13, SPTY2D1, BRAP, MED27, RPL23AP7, NPM1, PPP4R2

Transcription factor: ZNF79 (zinc finger protein 79)
